# GTP binding

Organism: Xenopus tropicalis
Source: Gene Ontology annotations
Aspect: molecular function
Evidence codes: IBA biological aspect of ancestor; IEA electronic annotation; ISS sequence or structural similarity

Binding to GTP, guanosine triphosphate.

Genes annotated directly (4):
- arl1 (ARF like GTPase 1): enables, IEA; ISS; IBA
- gnl3 (guanine nucleotide binding protein-like 3 (nucleolar)): enables, IEA; ISS
- rabl3 (RAB, member of RAS oncogene family-like 3): enables, ISS
- ran (RAN, member RAS oncogene family): enables, IEA; ISS

Genes annotated directly: enables, IEA (224):
42sp50, adss1, adss2, agap1, agap2, agap3, arhgap35, arhgap5, arl10, arl10b, arl13a, arl13b, arl15, arl16, arl8a, arl8b, arl9, bms1, cplane2, diras1, diras2, diras3, dnajc27.2, dnm1, dnm1l,
dnm2, dnm3, eef1a1, eef1a1o, eef1a2, eef2, eef2.2, eefsec, efl1, eftud2, ehd1, ehd2, ehd3, ehd4, eif2s3, eif5b, eral1, gbp6, gbp6.2, gfm1, gfm2, gimd1, gmppb, gna11, gna14,
gna15, gnai1, gnai2, gnai3, gnal, gnao1, gnaq, gnas, gnat1, gnat2, gnaz, gnl1, gnl2, gnl3l, gspt1, gtpbp1, gtpbp10, gtpbp2, gtpbp3, gtpbp4, gtpbp6, gtpbp8, guf1, hbs1l, hras,
irgq, kras, krasl, LOC100485351, LOC100485404, LOC100485553, LOC100486918, LOC100487746, LOC100488596, LOC100490157, LOC100490440, LOC100490847, LOC100491137, LOC100491186, LOC100491511, LOC100494837, LOC100496812, LOC100497157, LOC100497813, LOC101730827, LOC101730895, LOC101732549, LOC101733202, LOC101733267, LOC105945998,
LOC108645351, LOC108646247, LOC108648787, LOC116407643, LOC116407653, LOC116407727, LOC116407728, LOC116407770, LOC116410940, LOC116411664, LOC116412379, lrrk2, lsg1, mfn1, mfn2, MGC75872, mmaa, mras, mtg1, mtif2, mx1, nkiras1, nkiras2, noa1, nras,
ola1, opa1, pck1, pck2, rab10, rab10l, rab12, rab13, rab15, rab20, rab23, rab27a, rab27b, rab29, rab32, rab37, rab38, rab3a, rab3b, rab3c, rab3d, rab40b, rab40c, rab7a, rab7b,
rab8a, rab8b, rab9a, rab9b, rac1, rala, ralb, rap1a, rap1b, rap2a, rap2b, rap2c, ras-dva1, ras-dva2, rasd1, rasd2, rasl10a, rasl10b, rasl11a, rasl11b, rasl12, rerg, rergl, rergl2, rheb,
rhebl1, rit1, rnf112.3, rnf112.5, rnf112.6, rnf112l, rngtt, rp2, rrad, rras, rras2, sar1a, sar1b, septin10, septin11, septin12, septin2, septin3, septin4, septin5, septin6, septin7, septin8, septin9, srl,
srp54, srpra, srprb, suclg2, thg1l, tuba1a, tuba1cl, tubal3.2, tufm, urgcp, urgcp.10, urgcp.11, urgcp.12, urgcp.13, urgcp.14, urgcp.2, urgcp.3, urgcp.5, urgcp.6, urgcp.7, urgcp.8, urgcp.9, XB22169600, XB5824245

Genes annotated directly: enables, IEA; IBA (127):
- rab26 (RAB26, member RAS oncogene family)
- rhog2 (RHOG family member 2)
- XB5873314 (provisional ortholog of RAB32, member RAS oncogene family)
- rab22a (RAB22A, member RAS oncogene family)
- tuba5 (tubulin alpha 5)
- rhof (ras homolog family member F (in filopodia))
- rragd (Ras related GTP binding D)
- rnf112 (ring finger protein 112)
- tubz1 (zeta tubulin)
- rab18 (RAB18, member RAS oncogene family)
- tubb2b (tubulin beta 2B class IIb)
- rab5d (RAB5D, member RAS oncogene family)
- arl11l (ADP-ribosylation factor-like 11 like gene 1)
- rhoh (ras homolog family member H)
- rab11a (RAB11A, member RAS oncogene family)
- rab35 (RAB35, member RAS oncogene family)
- arl3l2 (ADP-ribosylation factor-like 3, like 2)
- rac2 (Rac family small GTPase 2)
- tube1 (tubulin epsilon 1)
- gbp5 (guanylate binding protein 5)
- arl6 (ARF like GTPase 6)
- rab2a (RAB2A, member RAS oncogene family)
- arf3 (ARF GTPase 3)
- rab28 (RAB28, member RAS oncogene family)
- rab44 (RAB44, member RAS oncogene family)
- tuba4a (tubulin alpha 4a)
- rabl6 (RAB, member RAS oncogene family like 6)
- rhobtb2 (Rho related BTB domain containing 2)
- rnf112l.2 (RING finger protein 112 like gene 2)
- gbp5.2 (guanylate-binding protein 5 gene 2)
- tubd1 (tubulin delta 1)
- arl4a (ARF like GTPase 4A)
- drg1 (developmentally regulated GTP binding protein 1)
- tubb1 (tubulin beta 1 class VI)
- rab4b (RAB4B member RAS oncogene family)
- arfrp1 (ARF related protein 1)
- rab19 (RAB19, member RAS oncogene family)
- arf11l.2 (ADP-ribosylation factor-like 11 gene2)
- arf6.2 (ADP-ribosylation factor 6)
- LOC116407652 (guanylate-binding protein 4-like)
- rabl2b (RAB, member of RAS oncogene family like 2B)
- tuba1l (tubulin alpha 1 like)
- rhob (ras homolog family member B)
- arf6 (ADP-ribosylation factor 6)
- rab6b (RAB6B, member RAS oncogene family)
- rhoa (ras homolog family member A)
- arl5a (ARF like GTPase 5A)
- tubal3 (tubulin alpha like 3 gene 1)
- rab39a (RAB39A, member RAS oncogene family)
- tuba1b (tubulin alpha 1b)
- rab11b (RAB11B, member RAS oncogene family gene 1)
- arf1 (ADP ribosylation factor 1)
- arl14 (ARF like GTPase 14)
- rhoj (ras homolog family member J)
- rem2 (RAS (RAD and GEM)-like GTP binding 2)
- rhot1 (ras homolog family member T1)
- rab36 (RAB36, member RAS oncogene family)
- rab21 (RAB21, member RAS oncogene family)
- rem1 (RAS (RAD and GEM)-like GTP-binding 1)
- rab6a (RAB6A, member RAS oncogene family)
- rasef (RAS and EF-hand domain containing)
- gbp4 (guanylate binding protein 4)
- LOC116407627 (guanylate-binding protein 1-like)
- gbp7 (guanylate binding protein 7)
- arl5c (ARF like GTPase 5C)
- trim23 (tripartite motif containing 23)
- LOC116408406 (rho-related BTB domain-containing protein 2-like)
- gbp3 (guanylate binding protein 3)
- cracr2a (calcium release activated channel regulator 2A)
- rab1a (RAB1A, member RAS oncogene family)
- tubb4a (tubulin beta 4A class IVa)
- rnd3 (Rho family GTPase 3)
- rab43 (RAB43, member RAS oncogene family)
- rnd1 (Rho family GTPase 1)
- rab33a (RAB33A, member RAS oncogene family)
- rab35l (RAB35, member RAS oncogene family like)
- rhoc (ras homolog family member C)
- arl5b (ARF like GTPase 5B)
- rab33b (RAB33B, member RAS oncogene family)
- rab5b (RAB5B, member RAS oncogene family)
- rhov (ras homolog family member V)
- rab25 (RAB25, member RAS oncogene family)
- tubb4b (tubulin beta 4B class IVb)
- tubb (tubulin beta class I)
- atl1 (atlastin GTPase 1)
- rhog (ras homolog family member G)
- rhot2 (ras homolog family member T2)
- mtg2 (mitochondrial ribosome-associated GTPase 2)
- rraga (Ras-related GTP binding A)
- rragc (Ras related GTP binding C)
- rab30 (RAB30, member RAS oncogene family)
- rnf112.1 (ring finger protein 112, gene 1)
- rab5a (RAB5A, member RAS oncogene family)
- gem (GTP binding protein overexpressed in skeletal muscle)
- tubb3 (tubulin beta 3 class III)
- gbp1 (guanylate binding protein 1, interferon-inducible)
- atl2 (atlastin GTPase 2)
- arf4 (ARF GTPase 4)
- cdc42 (cell division cycle 42)
- arl4c (ARF like GTPase 4C)
- tuba8 (tubulin alpha 8)
- rab2b (rab2b, member RAS oncogene family)
- rab34 (RAB34, member RAS oncogene family)
- rab11b.2 (RAB11B, member RAS oncogene family, gene 2)
- arl11 (ARF like GTPase 11)
- rasef2 (RAS and EF-hand domain containing 2)
- arl2 (ARF like GTPase 2)
- LOC116408029 (ADP-ribosylation factor-like)
- tuba1cl.2 (tubulin alpha 1c like, gene 2)
- rab31 (RAB31, member RAS oncogene family)
- rhoa.2 (ras homolog gene family, member A, gene 2)
- tuba1al (tubulin alpha 1a like)
- rhobtb1 (Rho related BTB domain containing 1)
- rab39b (RAB39B, member RAS oncogene family)
- rab5c (RAB5C, member RAS oncogene family)
- arl3 (ARF like GTPase 3)
- tuba1c (tubulin alpha 1c)
- rac3 (Rac family small GTPase 3)
- drg2 (developmentally regulated GTP binding protein 2)
- tubb6 (tubulin beta 6 class V)
- rab24 (RAB24, member RAS oncogene family)
- rhoq (ras homolog family member Q)
- rhou (ras homolog family member U)
- atl3 (atlastin GTPase 3)
- tubg1 (tubulin gamma 1)
- ift27 (intraflagellar transport 27)
- rab14 (RAB14, member RAS oncogene family)

Genes annotated directly: enables, IBA (8):
LOC100124772, rnf112.2, MGC145306, rnf112.4, LOC116407644, LOC100495160, tuba1cl.3, rab41

Identifier: GO:0005525
Parent terms: is a guanyl ribonucleotide binding; is a purine ribonucleoside triphosphate binding; is a anion binding
